# LINC00649

Organism: Homo sapiens
Source: miEAA, NPInter precursor

microRNAs (3):
hsa-mir-411, hsa-mir-137, hsa-mir-98
